Organism: Homo sapiens
Source: miEAA, NPInter mature

microRNAs (24):
- hsa-miR-1197
- hsa-miR-141-3p
- hsa-miR-181b-3p
- hsa-miR-200a-5p
- hsa-miR-221-3p
- hsa-miR-223-3p
- hsa-miR-370-3p
- hsa-miR-371a-3p
- hsa-miR-374c-5p
- hsa-miR-378a-5p
- hsa-miR-378b
- hsa-miR-378c
- hsa-miR-378d
- hsa-miR-378e
- hsa-miR-378f
- hsa-miR-378h
- hsa-miR-378i
- hsa-miR-422a
- hsa-miR-4262
- hsa-miR-486-3p
- hsa-miR-655-3p
- hsa-miR-668-3p
- hsa-miR-6835-3p
- hsa-miR-7-2-3p

microRNA set: NONHSAG037117
